microRNA set: regulation of skeletal muscle fiber development (GO:0048742)
Species: Homo sapiens
Database: miEAA, GO Annotations indirect mature

microRNAs (9):
hsa-miR-1-3p, hsa-miR-106b-5p, hsa-miR-29a-5p, hsa-miR-342-3p, hsa-miR-3671, hsa-miR-5692b, hsa-miR-5692c, hsa-miR-8485, hsa-miR-95-5p
